# Infantile epileptic-dyskinetic encephalopathy

Organism: Homo sapiens
Source: Orphanet rare diseases and associated genes

A rare monogenic disease with epilepsy characterized by developmental delay and infantile spasms in the first months of life, followed by chorea and generalized dystonia and progressing to quadriplegic dyskinesia, recurrent status dystonicus, intractable focal epilepsy and severe intellectual disability.

Associated genes (1):
- ARX (aristaless related homeobox): disease-causing germline mutation(s) (loss of function), PMID:17664401

Identifier: ORPHA:364063
Parent terms: is a ARX-related epileptic encephalopathy; is a Persistent combined dystonia
